Disease: subserous uterine fibroid
Species: Danio rerio
Database: Alliance of Genome Resources disease annotations
Description: An uterine fibroid that is located adjacent to the outside of the uterus.
Identifier: DOID:13560
Synonyms: subserous leiomyoma of uterus
Parent terms: is a uterine fibroid
Evidence codes: IEA electronic annotation

Associated genes (2):
- tnrc6ba (trinucleotide repeat containing adaptor 6Ba): implicated via orthology, IEA based on TNRC6B (Hsa)
- tnrc6bb.1 (trinucleotide repeat containing adaptor 6Bb.1): implicated via orthology, IEA based on TNRC6B (Hsa)
